# BURATTI-HAREL SYNDROME

Organism: Rattus norvegicus
Source: Rat Genome Database disease ontology annotations
Evidence codes: ISO sequence orthology

This is a neurodevelopmental disorder characterized by infantile hypotonia, global developmental delay, mild motor and speech delay, and mild to moderately impaired intellectual development. Patients have prominent dysmorphic facial features, including hypertelorism, downslanting palpebral fissures, strabismus, and small low-set ears.

Genes annotated directly (1):
- Siah1 (siah E3 ubiquitin protein ligase 1): ISO from OMIM; ISO from ClinVar PMID:25741868

Identifier: DOID:9006459
Synonyms: BURHAS; SIAH1-RELATED CONDITION
Parent terms: is a intellectual disability; is a Neurodevelopmental Disorders
